# regulation of protein localization to nucleus (GO:1900180)

Organism: Mus musculus
Source: miEAA, GO Annotations indirect mature

microRNAs (81):
- mmu-let-7a-5p
- mmu-let-7b-5p
- mmu-let-7c-5p
- mmu-let-7d-5p
- mmu-let-7e-5p
- mmu-let-7f-5p
- mmu-let-7g-5p
- mmu-let-7i-5p
- mmu-miR-1187
- mmu-miR-1195
- mmu-miR-1198-5p
- mmu-miR-1199-5p
- mmu-miR-126a-5p
- mmu-miR-129-5p
- mmu-miR-138-5p
- mmu-miR-17-5p
- mmu-miR-184-3p
- mmu-miR-185-5p
- mmu-miR-1894-5p
- mmu-miR-1912-3p
- mmu-miR-1943-5p
- mmu-miR-1961
- mmu-miR-1b-5p
- mmu-miR-202-3p
- mmu-miR-210-3p
- mmu-miR-297b-3p
- mmu-miR-298-5p
- mmu-miR-3072-3p
- mmu-miR-3084-3p
- mmu-miR-3089-5p
- mmu-miR-344d-3p
- mmu-miR-344e-3p
- mmu-miR-3473a
- mmu-miR-3473c
- mmu-miR-34a-5p
- mmu-miR-34b-5p
- mmu-miR-34c-5p
- mmu-miR-369-3p
- mmu-miR-374b-5p
- mmu-miR-374c-5p
- mmu-miR-410-3p
- mmu-miR-425-5p
- mmu-miR-449a-5p
- mmu-miR-449b
- mmu-miR-449c-5p
- mmu-miR-466a-3p
- mmu-miR-466a-5p
- mmu-miR-466b-3p
- mmu-miR-466c-3p
- mmu-miR-466d-3p
- mmu-miR-466d-5p
- mmu-miR-466e-3p
- mmu-miR-466e-5p
- mmu-miR-466i-5p
- mmu-miR-466k
- mmu-miR-466l-5p
- mmu-miR-466m-3p
- mmu-miR-466n-3p
- mmu-miR-466n-5p
- mmu-miR-466o-3p
- mmu-miR-466p-3p
- mmu-miR-466p-5p
- mmu-miR-467g
- mmu-miR-5107-5p
- mmu-miR-511-3p
- mmu-miR-5125
- mmu-miR-5135
- mmu-miR-665-3p
- mmu-miR-669a-3-3p
- mmu-miR-669a-3p
- mmu-miR-669f-3p
- mmu-miR-669m-3p
- mmu-miR-669o-3p
- mmu-miR-686
- mmu-miR-706
- mmu-miR-709
- mmu-miR-741-3p
- mmu-miR-804
- mmu-miR-882
- mmu-miR-883a-5p
- mmu-miR-98-5p
